# Triploidy

Organism: Homo sapiens
Source: Enrichr library Rare Diseases GeneRIF ARCHS4 Predictions
Set type: genes associated with a disease
Resource: https://www.ncbi.nlm.nih.gov/gene/about-generif

Genes (200):
A4GALT, AC226119.4, ACCSL, ACTL8, ALPG, APEX1, ARB2BP, ATP8B2, AURKA, AURKB, AURKC, B3GNT2, BCL2L10, BOD1, BRCA2, BUB1B, C11orf40, CCNA2, CCNB1, CCNB2, CCNE1, CDCA7L, CDCA8, CDHR1, CDK6,
CDK7, CENPA, CFAP58, CHAF1A, CHEK1, CKS1B, CNBD1, CSH1, CSH2, CSHL1, CTB-25J19.1, CYP19A1, DACT2, DDX54, DIMT1, DLGAP5, DMRTB1, DNMT1, DNMT3L, DPPA3, DPPA3P2, DPPA5, EBLN1, ERCC6L, ESCO2,
EZHIP, FAM228A, FGF4, FIGLA, FOXM1, FOXR1, GDF9, GEMIN5, GH2, GPR78, GTF2A1L, H1-1, H1-8, HAND2, HDGFL1, HJURP, HNRNPA1P8, HNRNPCL2, HNRNPF, HSD3B1, HSF2BP, KHDC1L, KIF23, KIF4A, KISS1,
KLF17, KLRG2, KPNA7, LANCL2, LEUTX, MBD3L2, MBD3L3, MCM3, MCM5, MCM7, MELK, MIS18A, MKRN6P, MSRA, MTFR2, MYB, MYBL2, NAA11, NCAPH, NLRP11, NLRP13, NLRP2, NLRP4, NLRP9, NODAL,
NPM3, NRBP1, NUP62, NUSAP1, OBP2A, OOEP, OOSP2, OR8G5, OTX2, PABPN1L, PAGE4, PAPPA, PAPPA2, PARL, PCNA, PHOX2A, PKD1L3, PPRC1, PRAMEF11, PRAMEF14, PRAMEF15, PRAMEF22, PRAMEF25, PRAMEF4, PRAMEF5,
PRAMEF6, PRAMEF9, PROSER1, PSG1, PSG11, PSG3, PSG4, PSG5, PSG6, PSG7, PSG8, PSG9, PTTG1, QARS, RAB15, RASA1, RBP3, RCC2, REC114, RNF34, RP1-253B10.1, RP3-454G6.2, RPL10, RPL10A, RPL27,
RPL29, RPSA, SH2D4A, SIN3A, SKA3, SKP2, SLC6A5, SOHLH2, SOX15, SPDL1, SUPT20HL2, SVEP1, TACC3, TBCD, TECTA, TENT4A, TENT5B, TLX2, TPRXL, TPT1, TRIM28, TRIM77, TRPV6, TTK, TUBB7P,
TUBB8, TUBB8B, TUBB8P10, TUBB8P11, TUBB8P4, TUBB8P7, TUBB8P9, TUBBP5, UBE2Q2, UHRF1, UNG, UTF1, UTP14A, WDR5, WEE2, ZAR1, ZAR1L, ZFAT, ZNF215, ZNF729, ZNF840P, ZP2, ZP4, ZSCAN4, ZSCAN5B
